Organism: Danio rerio
Source: FishEnrichr library Phenotype GeneRIF
Set type: genes linked to the term through PubMed papers that mention both

Genes (9):
- klf2a (KLF transcription factor 2a)
- lpar1 (lysophosphatidic acid receptor 1)
- mir126a (microRNA 126a)
- ntn1a (netrin 1a)
- ntn1b (netrin 1b)
- sars1 (seryl-tRNA synthetase 1)
- syk (spleen tyrosine kinase)
- vegfaa (vascular endothelial growth factor Aa)
- zap70 (zeta chain of T cell receptor associated protein kinase 70)

Gene list: aortic arch
